Organism: Homo sapiens
Source: Harmonizome dataset HPO Gene-Disease Associations
Set type: phenotype
Association: gene-phenotype associations by mapping disease genes to disease phenotypes
Measurement: association by data aggregation

Genes (7):
- CTSK (cathepsin K)
- FAM20A (FAM20A golgi associated secretory pathway pseudokinase)
- GJA1 (gap junction protein alpha 1)
- KCNJ2 (potassium inwardly rectifying channel subfamily J member 2)
- ROR2 (ROR family WNT receptor 2)
- RUNX2 (RUNX family transcription factor 2)
- SMARCB1 (SWI/SNF related BAF chromatin remodeling complex subunit B1)

Gene set: delayed eruption of permanent teeth
Delayed tooth eruption affecting the secondary dentition. (Human Phenotype Ontology, HP_0000696)
Link: http://compbio.charite.de/hpoweb/showterm?id=HP:0000696
